Set: Macrophage:Alveolus
Species: Homo sapiens
Database: Enrichr library CellMarker Augmented 2021
Set type: marker genes of a cell type
Resource: http://biocc.hrbmu.edu.cn/CellMarker/

Genes (98):
- AIF1 (allograft inflammatory factor 1)
- ALOX5AP (arachidonate 5-lipoxygenase activating protein)
- AOAH (acyloxyacyl hydrolase)
- APOBR (apolipoprotein B receptor)
- ARHGAP25 (Rho GTPase activating protein 25)
- ARHGAP30 (Rho GTPase activating protein 30)
- ARHGAP9 (Rho GTPase activating protein 9)
- BIN2 (bridging integrator 2)
- C11orf21 (chromosome 11 open reading frame 21)
- C1orf162 (chromosome 1 open reading frame 162)
- CCR1 (C-C motif chemokine receptor 1)
- CCR2 (C-C motif chemokine receptor 2)
- CCR5 (C-C motif chemokine receptor 5)
- CD244 (CD244 molecule)
- CD300A (CD300a molecule)
- CD300C (CD300c molecule)
- CD300LB (CD300 molecule like family member b)
- CD300LF (CD300 molecule like family member f)
- CD48 (CD48 molecule)
- CD52 (CD52 molecule)
- CD53 (CD53 molecule)
- CD84 (CD84 molecule)
- CD86 (CD86 molecule)
- CLEC12A (C-type lectin domain family 12 member A)
- CSF2RB (colony stimulating factor 2 receptor subunit beta)
- CTSS (cathepsin S)
- CYBB (cytochrome b-245 beta chain)
- CYTH4 (cytohesin 4)
- CYTIP (cytohesin 1 interacting protein)
- DOCK8 (dedicator of cytokinesis 8)
- DOK2 (docking protein 2)
- DPEP2 (dipeptidase 2)
- EVI2B (ecotropic viral integration site 2B)
- FCER1G (Fc epsilon receptor Ig)
- FCGR3A (Fc gamma receptor IIIa)
- FERMT3 (FERM domain containing kindlin 3)
- FGD2 (FYVE, RhoGEF and PH domain containing 2)
- FGR (FGR proto-oncogene, Src family tyrosine kinase)
- GMFG (glia maturation factor gamma)
- GPR65 (G protein-coupled receptor 65)
- HAVCR2 (hepatitis A virus cellular receptor 2)
- HCK (HCK proto-oncogene, Src family tyrosine kinase)
- HCLS1 (hematopoietic cell-specific Lyn substrate 1)
- HCST (hematopoietic cell signal transducer)
- HK3 (hexokinase 3)
- IKZF1 (IKAROS family zinc finger 1)
- IL10RA (interleukin 10 receptor subunit alpha)
- ITGAL (integrin subunit alpha L)
- ITGAM (integrin subunit alpha M)
- ITGAX (integrin subunit alpha X)
- ITGB2 (integrin subunit beta 2)
- JAML (junction adhesion molecule like)
- LAIR1 (leukocyte associated immunoglobulin like receptor 1)
- LAPTM5 (lysosomal protein transmembrane 5)
- LCP2 (lymphocyte cytosolic protein 2)
- LILRA1 (leukocyte immunoglobulin like receptor A1)
- LILRB1 (leukocyte immunoglobulin like receptor B1)
- LILRB2 (leukocyte immunoglobulin like receptor B2)
- LRRC25 (leucine rich repeat containing 25)
- LSP1 (lymphocyte specific protein 1)
- LST1 (leukocyte specific transcript 1)
- LY86 (lymphocyte antigen 86)
- MNDA (myeloid cell nuclear differentiation antigen)
- MPEG1 (macrophage expressed 1)
- MYO1F (myosin IF)
- MYO1G (myosin IG)
- NCF1 (neutrophil cytosolic factor 1)
- NCF1B (neutrophil cytosolic factor 1B (pseudogene))
- NCF1C (neutrophil cytosolic factor 1C (pseudogene))
- NCF2 (neutrophil cytosolic factor 2)
- NCF4 (neutrophil cytosolic factor 4)
- NCKAP1L (NCK associated protein 1 like)
- NFAM1 (NFAT activating protein with ITAM motif 1)
- NKG7 (natural killer cell granule protein 7)
- PARVG (parvin gamma)
- PIK3R5 (phosphoinositide-3-kinase regulatory subunit 5)
- PIK3R6 (phosphoinositide-3-kinase regulatory subunit 6)
- PLCB2 (phospholipase C beta 2)
- PLEK (pleckstrin)
- PSTPIP1 (proline-serine-threonine phosphatase interacting protein 1)
- PTPRC (protein tyrosine phosphatase receptor type C)
- RASAL3 (RAS protein activator like 3)
- RNASE6 (ribonuclease A family member 6)
- SASH3 (SAM and SH3 domain containing 3)
- SELPLG (selectin P ligand)
- SIGLEC7 (sialic acid binding Ig like lectin 7)
- SIGLEC9 (sialic acid binding Ig like lectin 9)
- SLA (Src like adaptor)
- SNX20 (sorting nexin 20)
- SPI1 (Spi-1 proto-oncogene)
- TAGAP (T cell activation RhoGTPase activating protein)
- TIPE2 (TNF alpha induced protein 8 like 2)
- TLR8 (toll like receptor 8)
- TMC8 (transmembrane channel like 8)
- TRAF3IP3 (TRAF3 interacting protein 3)
- TYROBP (transmembrane immune signaling adaptor TYROBP)
- WAS (WASP actin nucleation promoting factor)
- WDFY4 (WDFY family member 4)
